Compounds and their targets, DrugCentral
Organism: Clostridium botulinum

aminoquinuride: Botulinum neurotoxin type A (botA; pIC50 5.14; enzyme)
chloroxine: Botulinum neurotoxin type A (botA; pIC50 4.94; enzyme)
chlorquinaldol: Botulinum neurotoxin type A (botA; pIC50 5; enzyme)
clioquinol: Botulinum neurotoxin type A (botA; pIC50 4.69; enzyme)
paclitaxel: Botulinum neurotoxin type A (botA; pIC50 5.28; enzyme)
